fusion of virus membrane with host plasma membrane (GO:0019064)
Homo sapiens, miEAA, GO Annotations indirect mature

microRNAs (13):
hsa-miR-218-5p, hsa-miR-30a-5p, hsa-miR-335-5p, hsa-miR-1304-3p, hsa-miR-5008-5p, hsa-miR-124-3p, hsa-miR-1285-5p, hsa-miR-6847-5p, hsa-miR-320a-3p, hsa-miR-4257, hsa-miR-874-5p, hsa-miR-3691-3p, hsa-miR-5699-5p
